Organism: Homo sapiens
Source: Harmonizome dataset Pathway Commons Protein-Protein Interactions
Set type: interacting protein
Association: protein-protein associations from low-throughput or high-throughput protein-protein interaction data
Measurement: association by data aggregation

Genes (783):
AARS1, ABCD1, ABI1, ABR, ACAP2, ACLY, ACOT8, ACSF2, ACTG1, ACTG2, ACTN1, ACTN2, ACTN3, ACTN4, ADK, ADRM1, AFG3L2, AGK, AGPAT5, AHCY, AIMP1, ALAD, ALDH18A1, ALDH1L2, ALDH2,
ANAPC7, ANKFY1, ANXA6, ANXA9, AP1B1, AP1S1, AP2A1, AP2A2, AP2B1, AP2M1, AP3B1, AP3D1, AP3M1, AP3S1, APEH, APP, APPL2, ARAF, ARAP3, ARCN1, ARF6, ARFGEF1, ARFGEF2, ARFRP1, ARHGAP1,
ARHGAP17, ARHGAP18, ARHGAP4, ARHGAP8, ARHGEF1, ARHGEF10L, ARHGEF2, ARHGEF26, ARHGEF7, ARL15, ARL2, ARL5A, ARL6IP1, ARL8B, ATAD1, ATAD3A, ATAD3C, ATG3, ATG7, ATL3, ATP1A1, ATP1A2, ATP1A3, ATP1A4, ATP2A1,
ATP2A2, ATP2A3, ATP2B1, ATP2B2, ATP2B3, ATP2B4, ATP4A, ATP5F1B, ATP6V0C, ATP6V1A, ATP6V1B2, ATP6V1C2, ATP6V1D, ATP6V1E1, ATP6V1H, ATR, ATXN10, BABAM2, BAG6, BAIAP2, BCAP31, BIN1, BLOC1S1, BLOC1S2, BLOC1S4,
BNIP1, BUB3, BZW2, CAB39, CALM1, CALR, CAMK2D, CAND1, CANX, CAP1, CAPN2, CAPZA1, CARD9, CARS1, CASK, CAT, CCT2, CCT3, CCT5, CCT6A, CCT7, CCT8, CD93, CDC23, CDC25A,
CDC37, CDC42, CDC42BPB, CDC42BPG, CDC42SE2, CDIPT, CDK1, CDK11A, CDK5, CHD1L, CHEK1, CHI3L1, CHMP6, CHP1, CIB1, CISD2, CKAP4, CKAP5, CLASP2, CLCN7, CLGN, CLN5, CLPB, CLTA, CLTC,
CNOT10, CNOT11, CNOT3, COG3, COG4, COG5, COIL, COLGALT1, COPA, COPB1, COPB2, COPE, COPG1, COPG2, COPZ1, CORO7, CPLX1, CPSF6, CPT1A, CRTC3, CSDE1, CSE1L, CSNK1D, CSNK2A2, CSTF3,
CTPS1, CTPS2, CTSA, CUL4A, CUL4B, CUX1, CWC27, CYFIP1, CYFIP2, CYRIA, CYRIB, DARS1, DCTN2, DDB1, DDOST, DGKQ, DHCR24, DHCR7, DHX15, DHX9, DIAPH1, DLST, DNAJA1, DNAJA2, DNAJC9,
DNM1, DNM1L, DNM2, DNM3, DOCK1, DOCK5, DOCK8, DOP1B, DPYSL2, DTNBP1, DUSP3, DYNC1I2, DYNC1LI1, DYNC1LI2, DYNLL1, DYNLRB1, ECSIT, EEF1D, EEF1G, EEF2, EFTUD2, EGFR, EHD1, EHD4, EIF3B,
EIF3D, EIF3F, EIF3H, EIF4A1, EIF4A2, EIF4G1, EIF4G3, ELMO2, ELMO3, EPB41L2, EPB41L5, EPHB2, ERBB3, ERBIN, ERGIC1, ERGIC2, ERGIC3, ERLIN1, ERLIN2, ESYT1, ESYT2, EXOC1, EXOC2, EXOC3, EXOC4,
EXOC5, EXOC6, EXOC7, EXOC8, EXPH5, FAF2, FAR1, FASN, FDFT1, FERMT1, FGD3, FGD4, FIG4, FKBP8, FLII, FNBP1L, GADD45GIP1, GALC, GALK1, GAPVD1, GARS1, GART, GBA1, GBF1, GDI2,
GFPT1, GFPT2, GM2A, GMPS, GNA11, GNA12, GNA13, GNAI2, GNAI3, GNAL, GNAO1, GNAQ, GNAS, GNAT3, GOLGA7, GOLIM4, GOLPH3, GOLPH3L, GOLT1B, GOPC, GORAB, GOSR1, GOSR2, GPRC5A, GRK2,
GRK3, GRTP1, GSK3B, GTPBP1, HADHA, HADHB, HARS1, HAT1, HAUS1, HAUS3, HAX1, HEATR3, HGS, HIP1, HIP1R, HLA-B, HNRNPD, HNRNPH1, HNRNPM, HNRNPR, HOOK1, HOOK2, HSP90AA1, HSP90AA2P, HSP90AA4P,
HSP90AB1, HSP90AB2P, HSP90AB4P, HSP90B1, HSPA9, HSPD1, HTT, IARS1, IDH1, IDH2, IKBIP, IKBKB, IKBKG, ILK, ILKAP, IMMT, IMPDH2, IPO5, IPO7, IPO8, IPO9, IRF9, IST1, ITGB2, ITPK1,
JAK1, KARS1, KCTD12, KHDRBS1, KHSRP, KIF11, KIF5A, KIF5B, KIF5C, KLC1, KLC2, KLC4, KNTC1, KPNB1, KTN1, LAMP1, LAMP2, LAMTOR3, LANCL1, LARS1, LCP1, LEMD3, LIN7C, LMAN2, LPCAT1,
LPCAT2, LRBA, LRPPRC, LRRC8C, LSG1, LYN, M6PR, MAD2L1, MAP1S, MAP2K2, MAP2K3, MAP2K4, MAPK1, MAPK13, MAPK14, MAPK3, MAPK8, MAPKAPK2, MARS1, MCM2, MCM4, MCM6, MOB1B, MOGS, MON2,
MOSPD2, MSH2, MTA2, MTOR, MVB12A, MVP, MYH9, MYO1E, MYO1F, MYO6, MYOF, NAAA, NAGLU, NAPA, NAPG, NCAPG, NCKAP1L, NCSTN, NDUFS1, NEDD1, NEK6, NEK9, NEU1, NF1, NF2,
NIBAN1, NIBAN2, NKIRAS2, NOMO1, NONO, NRAS, NRDC, NSF, NUCLEOLIN, NUDC, OGDH, OGDHL, OLA1, OPLAH, OSBP, OSBPL11, OSBPL3, OSBPL8, OTULINL, OXSR1, PABPC1, PABPC3, PABPC4, PACSIN2, PAICS,
PCBP1, PCBP2, PCTP, PCYOX1, PDCD4, PDCD6IP, PDHA1, PDHB, PDIA6, PDS5A, PDS5B, PDZD8, PFKL, PFKP, PGAM5, PHGDH, PHLDA2, PHLDA3, PICK1, PIK3R1, PIK3R4, PITPNA, PITPNM1, PLA2G4A, PLAA,
PLEK2, PLEKHA1, PLEKHF2, PLIN3, PLOD1, PLS1, PLS3, PMF1, POLD1, PPA2, PPM1B, PPP1CA, PPP1CB, PPP1CC, PPP2CB, PPP2R1B, PPP2R2A, PPT1, PRKAA1, PRKAB1, PRKACA, PRKACB, PRKAG1, PRKAR2A, PRKCD,
PRKDC, PRMT1, PRMT5, PRR4, PSAP, PSEN1, PSMC3, PSMC4, PSMC5, PSMC6, PSMD1, PSMD11, PSMD12, PSMD13, PSMD14, PSMD2, PSMD3, PSMD6, PSMD7, PTK2, PTK2B, PTP4A1, PTPN1, PTPN6, PTPN9,
QARS, RAB13, RAB18, RAB1A, RAB1B, RAB20, RAB21, RAB25, RAB2A, RAB35, RAB3GAP2, RAB43, RAB5A, RAB5B, RAB7A, RAB8A, RAB9A, RABL2A, RAC1, RALA, RALB, RANBP1, RANGAP1, RAP1A, RAP1GDS1,
RAP2B, RARS1, RB1, RBBP4, RBX1, REPS1, RHEB, RHOA, RHOF, RHOG, RHOT1, RHOT2, RIC8A, RIN1, RINT1, RMND1, RNH1, RNPEP, ROCK1, RPLP0, RPS6KA1, RPS6KA2, RPS6KA3, RPS6KA4, RPS6KA5,
RRAS, RRAS2, RRM1, RSU1, RUFY1, SACM1L, SART3, SCAMP1, SCAMP2, SCAMP3, SCAMP4, SCARB2, SCCPDH, SCFD2, SDF4, SDHA, SEC22B, SEC23B, SEC31A, SEC61A1, SEC61B, SEC61G, SEC63, SEL1L, SELENBP1,
SEPTIN10, SEPTIN11, SEPTIN2, SEPTIN7, SEPTIN8, SEPTIN9, SERPINB8, SERPINH1, SF3A1, SFT2D2, SFXN3, SGK3, SH2D3A, SH3BP1, SH3GL2, SH3GLB1, SH3GLB2, SHD, SIGMAR1, SKP1, SLC1A5, SLC25A12, SLC25A13, SLC25A24, SLC30A9,
SLC3A2, SLC7A5, SMAD2, SMAD4, SMARCB1, SMC1A, SMC3, SMC4, SNAP23, SNAP29, SNAPIN, SNF8, SNTB2, SNX1, SNX12, SNX13, SNX14, SNX15, SNX17, SNX2, SNX27, SNX3, SNX4, SNX5, SNX6,
SNX7, SNX8, SNX9, SPC25, SPTY2D1, SQOR, SRPRA, STAM, STARD7, STAT1, STAT3, STAT5A, STAT5B, STAT6, STEAP3, STK38, STK39, STOML2, STX12, STX17, STX18, STX3, STX4, STX5, STX7,
STXBP2, STXBP3, SUN2, SURF4, SYK, SYNCRIP, SYNJ2BP, TAGLN2, TAOK1, TAOK3, TAP1, TAP2, TARS1, TBC1D1, TBC1D10B, TBC1D15, TBC1D17, TBC1D4, TBC1D9B, TECR, TELO2, TGFBRAP1, TIMM50, TJP2, TLN1,
TM9SF1, TMED1, TMPO, TNFAIP8, TNK1, TNPO1, TNPO2, TPP1, TRAP1, TRAPPC3, TRAPPC4, TRAPPC5, TRIM28, TRIP13, TSC1, TSG101, TTC19, TTI1, TUBAL3, TUBB1, TUBB3, TUBB4A, TUBB8, TUBGCP2, TUFM,
TXLNA, UBA1, UBA7, UBC, UBE3C, UNC93B1, UQCRC2, URGCP, USE1, USO1, USP15, USP9X, VAC14, VAMP3, VAPA, VAPB, VARS1, VASP, VCP, VDAC2, VPS11, VPS16, VPS18, VPS25, VPS26A,
VPS28, VPS29, VPS33A, VPS33B, VPS35, VPS36, VPS37B, VPS39, VPS45, VPS51, VPS52, VRK1, VTA1, WASH2P, WASHC4, WASHC5, WDFY1, WDFY3, WDR77, WLS, XPO1, XPO4, XPO7, XPOT, XRCC4,
XRCC5, XRCC6, YIF1A, YKT6, ZFPL1, ZMPSTE24, ZW10, ZWILCH

Gene list: SCYL1
SCY1-like 1 (S. cerevisiae). This gene encodes a transcriptional regulator belonging to the SCY1-like family of kinase-like proteins. The protein has a divergent N-terminal kinase domain that is thought to be catalytically inactive, and can bind specific DNA sequences through its C-terminal domain. It activates transcription of the telomerase reverse transcriptase and DNA polymerase beta genes. The protein has been localized to the nucleus, and also to the cytoplasm and centrosomes during mitosis. Multiple transcript variants encoding different isoforms have been found for this gene. [provided by RefSeq, Jul 2008] (NCBI Entrez Gene Database, 57410)
Link: http://www.ncbi.nlm.nih.gov/gene/57410
